# isoprenoid diphosphate phosphatase activity

Organism: Macaca mulatta
Source: Gene Ontology annotations
Aspect: molecular function
Evidence codes: IEA electronic annotation

Catalysis of the dephosphorylation of isoprenoid diphosphates.

Genes annotated directly (3):
- NUDT15 (nudix hydrolase 15): enables, IEA
- NUDT18 (nudix hydrolase 18): enables, IEA
- PLPP6 (phospholipid phosphatase 6): enables, IEA

Further genes annotated to more specific terms (1):
DOLPP1

Identifier: GO:0106405
Parent terms: is a pyrophosphatase activity
Child terms with annotated genes: polyprenyl diphosphate phosphatase activity (1)
